regulation of cAMP-mediated signaling
Homo sapiens, Harmonizome dataset GO Biological Process Annotations 2023

Any process which modulates the frequency, rate or extent of cAMP-mediated signaling, a series of molecular signals in which a cell uses cyclic AMP to convert an extracellular signal into a response. (Gene Ontology, GO_0043949)

Link: http://amigo.geneontology.org/amigo/term/GO_0043949
Set type: biological process
Association: gene-biological process associations from curated gene annotations
Measurement: association by literature curation

Genes (19):
- APLNR (apelin receptor)
- CDC34 (cell division cycle 34, ubiquitin conjugating enzyme)
- FFAR4 (free fatty acid receptor 4)
- GNAI1 (G protein subunit alpha i1)
- GPR61 (G protein-coupled receptor 61)
- GPR62 (G protein-coupled receptor 62)
- MGRN1 (mahogunin ring finger 1)
- OR51E2 (olfactory receptor family 51 subfamily E member 2)
- PDE11A (phosphodiesterase 11A)
- PDE2A (phosphodiesterase 2A)
- PDE3A (phosphodiesterase 3A)
- PDE3B (phosphodiesterase 3B)
- PDE4D (phosphodiesterase 4D)
- PEX5L (peroxisomal biogenesis factor 5 like)
- POMC (proopiomelanocortin)
- RAPGEF2 (Rap guanine nucleotide exchange factor 2)
- RASD2 (RASD family member 2)
- SCTR (secretin receptor)
- UBE2B (ubiquitin conjugating enzyme E2 B)
